# Recurrent cutaneous fungal infections

Organism: Homo sapiens
Source: Human Phenotype Ontology gene annotations

Increased susceptibility to cutaneous fungal infections as manifested by recurrent episodes of cutaneous fungal infections.

Genes with this phenotype in their diseases (12):
- USP48 (ubiquitin specific peptidase 48): Cushing disease (ORPHA:96253, occasional)
- CDH23 (cadherin related 23): Cushing disease (ORPHA:96253, occasional)
- RORC (RAR related orphan receptor C): autosomal recessive mendelian susceptibility to mycobacterial diseases due to complete RORgamma receptor deficiency (OMIM:616622, 3/7)
- USP8 (ubiquitin specific peptidase 8): Cushing disease (ORPHA:96253, occasional)
- NR3C1 (nuclear receptor subfamily 3 group C member 1): Cushing disease (ORPHA:96253, occasional)
- GJB6 (gap junction protein beta 6): KID syndrome (ORPHA:477, occasional)
- ATRX (ATRX chromatin remodeler): Cushing disease (ORPHA:96253, occasional)
- GJB2 (gap junction protein beta 2): KID syndrome (ORPHA:477, occasional)
- BRAF (B-Raf proto-oncogene, serine/threonine kinase): Cushing disease (ORPHA:96253, occasional)
- IL17RA (interleukin 17 receptor A): immunodeficiency 51 (OMIM:613953, 1/1)
- TP53 (tumor protein p53): Cushing disease (ORPHA:96253, occasional)
- IL2RG (interleukin 2 receptor subunit gamma): T-B+NK- severe combined immunodeficiency due to gamma chain deficiency (ORPHA:276, occasional)

Further genes annotated to more specific terms (56):
- RAG2 (recombination activating 2)
- SREBF1 (sterol regulatory element binding transcription factor 1)
- TLR8 (toll like receptor 8)
- CLEC7A (C-type lectin domain containing 7A)
- ITGB2 (integrin subunit beta 2)
- SP110 (SP110 nuclear body protein)
- MAN2B2 (mannosidase alpha class 2B member 2)
- RFXANK (regulatory factor X associated ankyrin containing protein)
- IL17RC (interleukin 17 receptor C)
- CD3G (CD3 gamma subunit of T-cell receptor complex)
- RFX5 (regulatory factor X5)
- PGM3 (phosphoglucomutase 3)
- WDR1 (WD repeat domain 1)
- JAK3 (Janus kinase 3)
- EPG5 (ectopic P-granules 5 autophagy tethering factor)
- CD3E (CD3 epsilon subunit of T-cell receptor complex)
- AP3B1 (adaptor related protein complex 3 subunit beta 1)
- MAP3K14 (mitogen-activated protein kinase kinase kinase 14)
- KNSTRN (kinetochore localized astrin (SPAG5) binding protein)
- IKZF2 (IKAROS family zinc finger 2)
- FOXN1 (forkhead box N1)
- MVK (mevalonate kinase)
- IL6ST (interleukin 6 cytokine family signal transducer)
- IL7R (interleukin 7 receptor)
- CORO1A (coronin 1A)
- IKBKB (inhibitor of nuclear factor kappa B kinase subunit beta)
- DCLRE1C (DNA cross-link repair 1C)
- CD247 (CD247 molecule)
- IL2RA (interleukin 2 receptor subunit alpha)
- NCF2 (neutrophil cytosolic factor 2)
- DOCK2 (dedicator of cytokinesis 2)
- PIK3R1 (phosphoinositide-3-kinase regulatory subunit 1)
- TFRC (transferrin receptor)
- CD3D (CD3 delta subunit of T-cell receptor complex)
- STAT1 (signal transducer and activator of transcription 1)
- CIITA (class II major histocompatibility complex transactivator)
- IKBKG (inhibitor of nuclear factor kappa B kinase regulatory subunit gamma)
- PIK3CD (phosphatidylinositol-4,5-bisphosphate 3-kinase catalytic subunit delta)
- COPZ1 (coat protein complex I subunit zeta 1)
- CARD9 (caspase recruitment domain family member 9)
- CD40LG (CD40 ligand)
- ITPR3 (inositol 1,4,5-trisphosphate receptor type 3)
- STAT3 (signal transducer and activator of transcription 3)
- STK4 (serine/threonine kinase 4)
- AIRE (autoimmune regulator)
- TRAF3IP2 (TRAF3 interacting protein 2)
- ZNF341 (zinc finger protein 341)
- LCK (LCK proto-oncogene, Src family tyrosine kinase)
- IL17F (interleukin 17F)
- ADA (adenosine deaminase)
- CARMIL2 (capping protein regulator and myosin 1 linker 2)
- NFKBIA (NFKB inhibitor alpha)
- RAG1 (recombination activating 1)
- TRAC (T cell receptor alpha constant)
- ZAP70 (zeta chain of T cell receptor associated protein kinase 70)
- RFXAP (regulatory factor X associated protein)

Identifier: HP:0011370
Parent terms: is a Recurrent skin infections; is a Recurrent fungal infections
Child terms with annotated genes: Recurrent mucocutaneous candidiasis (59)
